# CDK20

Organism: Homo sapiens
Source: Harmonizome dataset Pathway Commons Protein-Protein Interactions
Set type: interacting protein
Association: protein-protein associations from low-throughput or high-throughput protein-protein interaction data
Measurement: association by data aggregation

cyclin-dependent kinase 20. The protein encoded by this gene contains a kinase domain most closely related to the cyclin-dependent protein kinases. The encoded kinase may activate cyclin-dependent kinase 2 and is involved in cell growth. Alternatively spliced transcript variants encoding distinct isoforms have been reported. [provided by RefSeq, Dec 2009] (NCBI Entrez Gene Database, 23552)

Genes (33):
ERC1 ZNF146 TRAFD1 STUB1 PSMB2 CDK12 SSR4 SMC1A ATP1A1 PANK4 CDK2 RBBP4 NOP58 MAGED2 NTPCR MAK GTF2IRD2 CCNH PSMC6 FKBP8 SUMO2 GTF2IRD1 POLR2B CILK1 PSMB5
PPP5C FANCD2 RAF1 EEF2 UBC NME2 PSMD1 CSNK2B

Link: http://www.ncbi.nlm.nih.gov/gene/23552
